schizophrenia 19
Drosophila melanogaster, Alliance of Genome Resources disease annotations

A schizophrenia that has material basis in heterozygous mutation in the RBM12 gene on chromosome 20q11.

Identifier: DOID:0080281
Synonyms: RBM12-RELATED CONDITION; schizophrenia 19 with or without an affective disorder; SCZD19
Parent terms: is a schizophrenia
Evidence codes: IEA electronic annotation

Associated genes (1):
- CG7879 (uncharacterized protein): implicated via orthology, IEA based on RBM12 (Hsa)
